# Pituitary adenoma prolactin-secreting

Organism: Homo sapiens
Source: miEAA, MNDR precursor

microRNAs (1):
- hsa-mir-15a
